hereditary fructose intolerance.
Homo sapiens, Harmonizome dataset GAD Gene-Disease Associations

Hereditary fructose intolerance is an autosomal recessive disorder due to a deficiency of fructose-1-phosphate aldolase activity, which results in an accumulation of fructose-1-phosphate in the liver, kidney, and small intestine, and is characterized by severe abdominal pain, vomiting, and hypoglycemia following ingestion of fructose or other sugars metabolised through fructose-1-phosphate. (Orphanet Rare Disease Ontology, Orphanet_469)

Set type: disease
Association: gene-disease associations curated from genetic association studies
Measurement: genetic association by data aggregation from genome-wide association and other genetic association studies

Genes (1):
ALDOB
